GO term: prenylation
Species: Macaca mulatta
Database: Gene Ontology annotations
Description: The covalent attachment of a prenyl group to a molecule; geranyl, farnesyl, or geranylgeranyl groups may be added.
Identifier: GO:0097354
Parent terms: is a metabolic process
Child terms with annotated genes: protein prenylation (5)
Aspect: biological process
Evidence codes: IEA electronic annotation

Genes annotated directly (2):
- FNTB (farnesyltransferase, CAAX box, beta): involved in, IEA
- RABGGTA (Rab geranylgeranyltransferase subunit alpha): involved in, IEA

Further genes annotated to more specific terms (5):
- AIPL1 (aryl hydrocarbon receptor interacting protein like 1)
- TTC9 (tetratricopeptide repeat domain 9)
- TTC9B (tetratricopeptide repeat domain 9B)
- TTC9C (tetratricopeptide repeat domain 9C)
- AIP (aryl hydrocarbon receptor interacting protein)
